Organism: Xenopus tropicalis
Source: Gene Ontology annotations
Aspect: biological process
Evidence codes: IEA electronic annotation

Genes annotated directly (2):
- tmem145 (transmembrane protein 145): acts upstream of or within, IEA
- gpr180 (G protein-coupled receptor 180): acts upstream of or within, IEA

GO term: response to pheromone
Any process that results in a change in state or activity of a cell or an organism (in terms of movement, secretion, enzyme production, gene expression, etc.) as a result of a pheromone stimulus.
Identifier: GO:0019236
Synonyms: pheromone response
Parent terms: is a response to chemical
